Aclarubicin
Homo sapiens, Harmonizome dataset CTD Gene-Chemical Interactions

Link: http://ctdbase.org/detail.go?type=chem&acc=D015250
Set type: chemical
Association: gene-chemical associations by manual literature curation
Measurement: association by literature curation

Genes (9):
- CASP3 (caspase 3)
- CASP8 (caspase 8)
- DFFA (DNA fragmentation factor subunit alpha)
- GATA1 (GATA binding protein 1)
- GSTP1 (glutathione S-transferase pi 1)
- PARP1 (poly(ADP-ribose) polymerase 1)
- SLC22A2 (solute carrier family 22 member 2)
- SOD1 (superoxide dismutase 1)
- XIAP (X-linked inhibitor of apoptosis)
